# supranuclear palsy, progressive

Organism: Homo sapiens
Source: Harmonizome dataset GAD Gene-Disease Associations
Set type: disease
Association: gene-disease associations curated from genetic association studies
Measurement: genetic association by data aggregation from genome-wide association and other genetic association studies

Genes (9):
- CD8B (CD8 subunit beta)
- EIF2AK3 (eukaryotic translation initiation factor 2 alpha kinase 3)
- IRF4 (interferon regulatory factor 4)
- LRRK2 (leucine rich repeat kinase 2)
- MAPT (microtubule associated protein tau)
- MOBP (myelin associated oligodendrocyte basic protein)
- PRKN (parkin RBR E3 ubiquitin protein ligase)
- SLCO1A2 (solute carrier organic anion transporter family member 1A2)
- STX6 (syntaxin 6)
